# spermine metabolic pathway

Organism: Rattus norvegicus
Source: Rat Genome Database Pathway Ontology annotations
Evidence codes: IDA direct assay; IMP mutant phenotype; ISO sequence orthology

Polyamine metabolism plays important roles in a number of cellular processes. Spermidine and spermine are formed in two consecutive reactions carried out by distinct enzymes that employ the decarboxylated form of AdoMet as an aminopropyl donor.

Genes annotated directly (7):
- Mat2a (methionine adenosyltransferase 2A): ISO from SMPDB
- Amd1 (adenosylmethionine decarboxylase 1): IDA PMID:10430362; IDA PMID:1415709; IMP PMID:10712236; 1 more
- Odc1 (ornithine decarboxylase 1): IDA PMID:10430362; IDA PMID:1415709; IMP PMID:2292587; 1 more
- Sms (spermine synthase): IMP PMID:2292587; ISO from SMPDB; ISO PMID:23073625
- Sat1 (spermidine/spermine N1-acetyl transferase 1): IMP PMID:2292587
- Srm (spermidine synthase): ISO from SMPDB
- Mat2b (methionine adenosyltransferase 2 non-catalytic beta subunit): ISO from SMPDB

Identifier: PW:0000216
Parent terms: is a polyamine metabolic pathway
